# ETS1 (ETS proto-oncogene 1, transcription factor) (part 3 of 4)

Organism: Homo sapiens
Source: TFLink, small- and large-scale evidence

Targets, continued:
ARID1B TRPA1 KIRREL3 FBXO24 ZNF418 MRPL18 ZBTB12 POMT2 FAR2 HNF1B PITX2 MANEAL SH3TC2 RPP38 FSCN3 FGD3 ARHGEF9 CDPF1 COG7 HBQ1 EXOSC10 FBXW5 MFSD1 TMED7 TOMM34
GPD2 CCNL2 MAML1 SPATA7 PRKAB2 PRKAR2B ZNF596 SF3B6 SAXO5 ZBED3 RFFL QRSL1 PROKR1 PZP ZNF84 ZCWPW1 CADM4 ITGAE ATP1B1 SERPINA5 USE1 CTHRC1 TRPV3 TUBB4B TIGD1
HRH3 LEPR RPS5 TLNRD1 ANO1 ZNF709 IL19 RBM15B RPS9 GP9 SLC15A2 MAT2A PEX26 PIBF1 STK38 YWHAZ PDGFD INF2 PKP1 MRAS ARHGEF17 TMEM218 TAF5 IL3RA LMNTD1
RNF41 KIAA0232 KHDRBS1 ST18 ADRA2C APOO FHOD3 TTLL7 IL26 ZNF836 NMNAT3 BRD9 ULK1 MED15 DAPP1 BAZ1A TRBJ2-6 RPF2 METTL22 GGNBP2 KRT10-AS1 ATF6B CRKL WBP1L UROD
MAGED4 PDE4D PCNT ARL2BP SYT12 ANPEP SERINC5 SLC35E2A EGFL8 NDUFC1 AFMID PFAS C7orf25 TRAV18 TAF10 ZNF585A HOXB13 SMYD4 PPP6C HDAC8 MPZL1 MYO5A CAPRIN2 POMGNT1 MPHOSPH6
FAM187A RAB8A ARPC5L RGS2 C17orf75 ECHDC2 PRSS58 NAPSA TFDP1 EMC8 MIGA2 DOCK2 SEC24B PSIP1 GJA9 BDH1 DDHD1 PPP1R1B RETREG3 SNX11 CA11 EFCC1 TTC39A U2AF1 PDE6B
VPS45 SSH1 FUCA2 FUT9 UNC5B DEPDC1B ERMN TECPR2 CAST PPP1R9A CUL9 ARMC1 ZFPL1 FOXL2 SLC25A42 CLMP CORO2B CARD10 SBNO2 IL23R MINK1 CDH24 RAB6A TSACC LATS2
ADCY9 PRPF31 RBPJL PRKCB SLC41A1 VSTM2B H2BC1 SPATA12 HAGHL ISM2 OTUB1 ZCCHC14 LLPH EXO5 RFX4 FOXRED2 PRMT2 VGLL4 SMNDC1 PRKDC ZNF865 TFEB ACVR2B ABCG5 CDK1
DTNB PARP8 TIGD3 DNAJC8 AHSA2P GTF3C4 HNRNPLL CR2 THAP9 C2orf72 MT1E OTOGL NUP42 LAMP2 ZNF135 PLEKHG3 EXD2 STX4 TMEM109 CDIN1 BZW2 NDUFAB1 PPFIA3 DNAJC16 TMEM198
ADAM11 MSH4 KRT7 CLCN6 RBPJ IPO8 AJM1 AOC2 SLC33A2 PDE4B NCMAP PCDHGB2 EFEMP2 GRN SYNGR1 TGFBR3 HIRA GSTO1 SNAPC5 PVALB FZD4 KPNA2 NOTCH4 TMEM229A MYO18A
HOXC4 RCN1 LCOR ULK3 TBC1D8B BRME1 KIF27 PTP4A1 C6orf120 DMD RERG FAM220A ARHGEF11 EXOC8 ACVR2A SLC25A15 RSPH14 RIOK1 CISD1 PRUNE1 TMEM161B SHTN1 TGM2 PLXDC2 AARSD1
OR4D9 CCDC74A KRABD3 GPR68 UBE2S EPM2A MAPK7 UBXN2A PARD6B SCD5 BCL2L11 GEMIN4 DEF6 LEMD3 PDGFRA CRACR2B FOSL1 FAM234A CYREN CFAP61 ATP6V1A MBD4 NFKBIA XKR5 PRDX3
PSTPIP1 ECT2 ACLY GMPPB RFC5 TRAPPC3 MMRN1 VIM MTCH1 SIRT5 CCL14 FRMD8 CAPN7 CD80 AP1G1 MITD1 IFITM10 DEGS1 DNMBP GCFC2 TREX2 SMCR8 BRWD3 BAG3 SOCS3
PAPLN IGHA1 EML1 BLACE CAMK4 FBXW7 COL18A1 LYSET PLAUR MRPS16 INPP4A DAPK3 RIN3 PIK3CG MZF1 MPDU1 CD163L1 DPCD HOXA11 UBXN1 CNOT12 EHBP1 THOC5 CNP NLRC3
CEP97 KRTCAP2 ZNF717 PJA1 CHRNB2 MARCHF10 TDRP RANBP6 FEZF1 ENDOG ARHGAP11B LRRC10B WNT5A SRCAP ERI3 OPLAH DGLUCY NDUFA10 DKK1 GPR37 APPL2 IGHV3-38 MARCHF6 SLTM EIF4E
SFN MICU2 LGALS9 FHL2 PREX1 WDR12 CLLU1-AS1 SUGT1 TEX35 CYP2E1 SPI1 ODF2L YPEL2 RHOT1 PIWIL2 PON3 PTGES2 GDNF SLC9C1 SSTR3 AXIN1 AKAP8 ATP9B ZBTB38 GADD45A
SLC26A5 ELMOD1 ARRDC1 RRS1 RAB5B TPD52L2 VPS25 SLC2A10 RTF1 CACNA1D USP6 ST7L CBX6 ZNF512B NOVA1 CYP27B1 BMPER MKKS DNAJC19 OTUD7A GLCCI1 ARHGEF7 ATP10D ATP8B4 PSORS1C1
TMPRSS13 MMAB TOE1 LRRC34 NT5C3A BBX TMEM203 SYDE2 MAST4 APOBEC3D PARP2 LIMA1 CDK16 TRBV30 SYS1 SMIM35 DAB2 BHLHA9 INCENP SALL3 GATD3 NPC1 AFG1L ATP5MJ FBXO16
FTO OTULIN TMX2 WBP11 HDAC5 IRF2BPL ACVR1 FOXD3 ZAR1L RNF139 TAF15 LBX1 CHST2 SECISBP2 SOX5 XRCC4 C10orf143 YTHDF3 SLCO2B1 METTL16 TTC9B YWHAG COL10A1 CHEK1 SLAIN2
SIRT7 WSCD2 SNAPC3 NUDT21 SEMA4C FBN2 GALNT6 ENSA CD209 SSBP2 RDH10 FERMT2 DENND10 SPTSSA PKN2 KIRREL2 CD244 IRX4 BCL11A GTF2H2C SURF2 ZNF738 SLC35F5 IMPDH1 NXT1
FBXO11 CCDC174 PIP5K1A TRIM34 P3H1 NUDT4B ADORA2A RGS9 SNX18 C1orf162 MTREX MEI1 TXLNG UBE2G1 STK24 PROM1 YIF1A NUDT5 NEK9 CASR HNRNPF ZSWIM2 CST3 TAS2R14 EVA1A
FBXO48 ANO6 AMMECR1 CD101 PPP1R12B TCTN2 SEPHS1 IGLV3-27 NCOR2 WWC3 NOS1 MAF CACYBP MTRR CIMAP1B DNAJB13 ANK1 COA8 SQOR MED12L OGFOD2 DRG2 ZSWIM7 SPAG5 SSH3
TRIM26 NPY1R ZNF366 ZDHHC13 COL17A1 ATE1 TIMM9 IGSF23 TRAPPC8 KLF15 ZNF318 RBM25 ZBTB10 CDK2AP1 ANKLE2 ANO7 NEFL ALOXE3 TNFSF8 EME1 NEDD1 LARP4 CDC5L LDB1 WDR35
BROX TIPE3 RAB42 SNRNP70 SGSH POLDIP2 XRCC2 NOL7 HSD11B1L TFE3 BOD1 GTF2IRD1 PPCDC LIN37 ZRSR2 PEPD HLF RWDD2A HDC GADL1 FAM185A ZFX COX6B1 AK3 TM4SF5
SVOP PRKCSH BCAS2 CEP43 SERAC1 C1orf232 DGAT2 LAX1 CHMP1B HEATR1 IL7R TMEM234 PI4K2B AOC3 TMEM179B FLACC1 RAB2B MANF CUX1 EPHA4 OAS2 CALD1 CDKL3 KLHDC2 TMEM205
COMMD3-BMI1 VEGFD PSMF1 C1QL4 BCL3 ZHX3 ADAM22 GOLT1A TIGD6 CARINH GCAT KLRG2 HMBOX1 CCDC13 PLA1A APBB1IP RTN4R DUSP23 SH2D3A MZT2B HEYL VIPR1 MCF2L2 EOLA1 SF3A1
TALDO1 FN1 NRF1 DCUN1D2 PKD2L2 DRC8 MROH1 SNRPG RANGAP1 RNF145 PTPN6 ERFL GLDC GBA3 RHOA ANKRD55 A2M COL9A1 TMC1 ANKMY1 RUFY2 THNSL1 FRMD5 STAT3 TBX1
CAMKK1 CSGALNACT2 KLHL6 ARMCX5 CADM2 GALC GLOD4 LRFN2 MRPL41 HM13 FSIP1 PLEKHJ1 SMAD1 C19orf67 HMGA1 PSMB4 DTX2 UBXN7 TNFRSF19 UAP1 PTPN18 CYP4F22 GNA11 MBNL1 C19orf48P
CREB3 TATDN1 MET MSI1 GRIA2 GSN FANCD2 TERF1 MRGPRD LRRC36 CDH10 RS1 DRGX GCLM PNPLA7 CHERP FOS NCF2 DLX4 THOP1 ACOT2 PAX2 CHCHD4 INSIG2 BUB3
PGD NSDHL NFIL3 LRRC9 MEF2A FARS2 AGAP1 MTNAP1 NPB DCAF13 ARL1 ZNF655 LHX1 AQP10 NIM1K LSM2 TPCN1 DNAJB6 PAIP2B ARHGAP31 HES4 PRPSAP2 SEPTIN5 H2BC5 UBR3
SUOX COG8 CIZ1 SLC27A5 TLCD4 SRRM2 NSMCE1 TRGV1 TRAV8-3 EIF4A2 APLN HSD17B1 SH2D1A CRYAB TG PRKAG2 TARS2 WIPI2 DLX1 GREM2 MANSC1 EXTL2 MRPL20 AKAP4 NMT2
UCHL5 TACC3 CSF2RB ANKRD17 CHML SORL1 VCAM1 PPM1G CPEB1 RHPN1 ZNF326 SCIMP ZFAND3 TLCD2 WDR4 ZNF3 HSD17B14 TOMM7 PGBD1 CCNJ ZNF621 TBPL1 PTTG1 PALS1 INTS6
GMPR MAGI1 ASPHD2 PRELP BLK INO80B-WBP1 HTR3E ARHGAP8 APOBEC3B TRAPPC6A FBLN2 C19orf25 RPL38 TMEM139 GABBR1 TRBJ2-5 KRTAP5-5 UGT1A7 ELK3 ADAMTS20 XKR4 LRRC8D SUCNR1 NABP1 MYO18B
GDAP1 ISY1 SAMD8 SFTPC BNIP3L PRMT9 SLC66A1LP CCDC62 IRAK2 TRMT10C SSBP3 UNC13B CC2D1A TREX1 MARCHF7 DVL3 CR1 ACP6 FAM184B DAND5 POGLUT1 RBM28 LMNTD2 AVPI1 EIF1AY
ZNF365 FBXW8 B4GAT1 RNASEH2A ZFP28 CUTC PTH2 CORIN ERMAP TMEM200B EPHB2 SHISA5 BAHD1 GPR19 METRNL ZNF114 ABHD6 IFI27L1 LRRC42 GYS1 FAM177A1 DIPK2A PLSCR4 AKAP19 ELMO2
SPAG16 ACTR10 BET1L ACSBG2 SYTL4 ATG4A NLGN3 ZNF613 AP3B2 GLUL CAB39 NTRK3 SLC25A27 RASGRF1 MDM4 RNF168 BTBD8 SEMA3B PLVAP TSPAN9 SLFN5 FAM234B SPINT1 PPP1R3E SDC3
RPL39L TUSC3 CLCA1 NDOR1 SMARCA5 CD164 ELANE SCRN1 PGBDF IGHV3-66 MYDGF STOX1 TLX3 PDE5A ADRM1 TMEM117 NKTR COPS4 OTOP1 SCFD1 SLC39A11 GLCE ALKBH8 ANKRD62 XYLT2
CCNA2 HPS3 APPBP2 ANKRD1 REEP3 EPB41L4A SLC30A5 TLE2 A3GALT2 CHMP4C SLC14A1 RRAGC HAPLN3 GAS6 ZNF800 NME2 DNAAF5 CITED4 VPS26B PSMB9 RAB19 STOML2 TEKTIP1 ZNF891 GPM6B
LCP2 PCDHGA3 LVRN RP1 SYF2 WIPF3 FAM13B UNC45A GORASP2 DDX52 MT-ND3 PPP1R14B TM2D3 USP36 NAMPT PASK NDUFV1 TRPV1 PHOX2B BAMBI APEX1 ZNF333 ELN RNF144A RAB1B
CLECL1 SLC5A2 LTAP1 DTYMK ZMYM1 TTC33 RPS3 MTFP1 EP400 PAQR5 ITGA6 BTC TAF4B C11orf91 TIMM22 DNALI1 MSANTD2 TAOK1 DHODH NOP10 MRPL2 VDR ABCC8 TMEM126B CLCN1
POP7 TJAP1 BTRC TLE4 ADPGK CDC123 SRRT TMEM59L TTC16 HYCC2 INCA1 RILP ANXA2R CACNG2 FAM78A TMEM256 JUN MOXD1 ARL6IP6 FLYWCH1 RSKR PHF20 TRIM47 PROZ TOP3A
SPATC1 GASK1B PRR11 ELFN1 CLIC1 RPSA PTPN20 NHERF2 ZFP91-CNTF PSMD6 CD3G GJD3 PEX5L TPBGL TMEM42 CLK3 CHFR ANKRD34B GATAD1 LRRTM2 AHCYL2 KCTD11 TUBB4A MTSS2 PRR15
CHMP2B UVSSA KCNS2 SEC22C CCDC150 RHOF NUP210L ITGA2B SH3BP1 DYNC2H1 RUVBL2 UBE3B SLC39A7 FAIM2 FASTKD2 CDH12 MOBP TMEM254 ZNF121 CFAP74 CCR3 TTK REPS2 POLR1A SNRPE
CLN6 KCND3 TTL SPSB1 ABHD2 SIKE1 MED13L ASGR1 TRAPPC2 MEOX2 ADD3 CSNK2A1 TM9SF4 ADGRG1 FNDC3B NDUFS4 HSPBP1 SNAP29 ICAM1 RTP3 ELK1 ATP5PB OVOL1 RAB1A C6orf58
SAMD1 MSI2 H1-10 ABI2 FIP1L1 NHSL2 GZMA GALNT12 DNPEP THRA ADORA3 GALR2 CTSG DHDDS MRPS35 LRRC28 ZNF582 EIF3F CHCHD7 IPO7 SMC1A TRPM1 KLHL18 GMFG N4BP2L1
ARHGAP12 VAC14 TTLL11 MUC12 VEGFA NIPSNAP1 BOP1 RNF126 PEG10 BNIP2 PURB KSR1 HMGB1 COQ7 SCNN1A EAPP GGA1 CORO7 PDGFA TTR LST1 MAP3K7CL F2RL2 PPP1R3F RHBDD2
CACNA2D2 INTS13 TXNIP WDR46 RBM38 SV2C MYBL2 ACOT8 CD81 ZNF566 CNTROB RBPMS FILIP1 PPARGC1B ZBTB34 NOS3 FMN1 MR1 ZNF880 RND1 LAMB1 MALSU1 ZNF701 IRAG2 EEPD1
GAREM1 COQ6 CUEDC2 EIF3B ZWINT RAB40B ATOSA MED8 GPSM3 SLC2A4RG PUM3 HOXA7 AP5M1 NT5E PCMTD1 CRYL1 SVOPL COPS3 DCAF4L2 SMIM19 CEP120 REXO5 CCDC30 ZHX1-C8orf76 ANKRD16
TIAM2 RGS9BP BAP18 ERN2 IMPACT CXCR3 EEF2 HACD3 IRF3 H2AC20 MIB1 CORO6 TLR1 GLT8D2 UNC50 GNPNAT1 NDUFA11 NHP2 SLC25A14 RBM45 TBC1D2B PRR13 FAM114A1 TTC9 KCNA10
UBALD2 SLC67A2 KLK8 RECQL5 MTHFD1 NMNAT2 MAMDC4 IGSF6 MED17 THAP4 NT5C1B-RDH14 SENP7 ALDH6A1 MT3 SEZ6L2 CYP46A1 VARS2 PIAS4 NSA2 KBTBD12 DIPK1B GRAMD2A CYSRT1 HDAC9 CAPZB
E2F6 SUSD2 POLR3K SRC KCNH4 POU3F2 NFASC PLEKHD1 NR4A2 SCARB2 PPP4R3B PRKD3 BICD2 LONP1 HNRNPAB MAP2K6 PLA2G4F HSH2D IFT22 PMEL SMG9 NAPA SELE TERF2IP RASAL2
LYRM2 DNAH17 EIF4A1 TMIGD2 MFF DHRS3 PUM2 P2RX5 ZFYVE26 COMMD4 POFUT1 LTB4R2 CFAP73 CYP11A1 CCDC18 MBLAC1 PDCD7 BCO1 NOL12 DHRSX TMEM116 MALL ESR1 MYEOV RASSF4
PEX6 ZNF438 ZC3HAV1L FADS2 PAK1 PRPF40B DNAH14 UACA TAF11 ZC3H12D EPHB6 MNS1 CSTPP1 APEH CSAD DZIP1L SGSM2 CSNK1A1 MYO1H UBL4A CAPN11 PGLYRP2 ITGAV GAD2 VNN2
ISL2 NIT2 TRDJ1 C21orf91 TRIB3 SMIM3 DRAP1 C1QTNF6 DSCC1 PCDH17 PLA2G3 PVRIG CERS5 CARD8 SORCS2 HELZ2 LARP1B BATF2 CAPN14 CAMK1D DDX42 ZNF471 PHRF1 PPP2R5A COMMD1
HBP1 SLC22A4 NEDD9 CDR2 ALG12 POGLUT3 HLX RAB5A YY1 NISCH NMNAT1 PANX2 SVBP VARS1 ZG16 C8orf48 SMAD3 KIF4A AACS F13A1 COQ9 ZNF277 BBS12 WDR81 SLAMF1
PRPS2 ZMYM4 ROR2 MAN1A1 ESRRA FGFRL1 ESCO1 GTF2A1 PTX3 WDR62 ZBTB21 RBMS1 SLC49A4 EARS2 MAPK3 PKIG DOCK10 FPGT RDM1 PLEKHA4 ULK4 PABPN1 SMG5 MAP9 NANP
HSP90AB1 KIF21B RHBDD1 PNRC2 TMED1 RETREG2 TBX3 FUT8 AIPL1 ZBTB41 TEX261 DEPDC5 L1CAM RIC8B TRIM15 NUDT14 ALPK2 RNF115 TSPAN31 OR10G6 TMC8 UBD CETN3 LGI4 ARL15
RBFOX3 NKX6-2 KIZ PTPN22 OVCA2 HMGCL FYN LIG4 MAP2K5 RFX1 PCNP PIP5K1B HMCES KLHDC9 ZNF8 DCP2 AKAP11 PRSS36 CIP2A DNAJA3 CCDC57 ERP44 BBC3 C1orf21 MARCKS
ACSF2 SVIP MMP14 POLR2F SLC7A7 TMBIM6 CHP1 C2CD2 EFNB1 COX4I2 SLFN14 CBLN3 CNN2 SMG8 ZKSCAN1 SLC4A10 CCDC121 CDC14B AMN ZNF625 TNFAIP2 PML OLAH VBP1 RAD50
DNAJC28 SLCO1C1 THOC7 SLC25A43 AGK P2RY1 LIF URB1 ADAMTSL5 TMEM140 SNRK NPRL2 NKAIN2 ZSCAN12 SHF ZBTB6 PSMB8 ARPC1A PTER SRR PSMA5 HERC5 BRMS1 ANKHD1-EIF4EBP3 RCE1
ARHGEF26 HOXA13 TKT TRB SPAG17 BRD1 IFNGR1 MRPS9 PSMA6 MT-ATP6 UTRN PSMB10 NDUFB2 IGLV6-57 TECPR1 PRPF38A KNOP1 AK7 RTF2 DIAPH1 SF1 PWWP2A GABARAPL1 SHISAL2A DLG3
SIRPG CNTFR HINT2 SH2D1B RAB4A RTL1 EEIG2 URGCP-MRPS24 ATOX1 DAOA WASF2 ITGA3 PDE4C IGFN1 TRIM21 MAPK9 DHX15 ARCN1 GPBP1 ENPP6 FCSK NBPF11 FBF1 DCLK1 DIXDC1
OLA1 DHX36 TTC31 AP5S1 NT5C1A RAB40C RBM12B SGSM1 PAFAH1B3 CASP12 DENND11 CPTP C14orf180 TONSL HSD17B2 SDC1 TIMM50 HNRNPL GRAMD1C HSPE1-MOB4 PTPRC CDH22 C1QTNF7 TSC22D1 AFP
PPM1J PRSS38 ZNF222 GALE MVB12A SMIM15 CSNK1G2 OR2B2 PDZD4 TBC1D20 UBXN6 TRAFD1 NOL8 DBX2 IL2RG LCMT1 TMEM39A MRPS26 PQBP1 GATA6 AP4S1 HSPA4L FLVCR2 CUL3 CBX5
MKLN1 GNRH2 TTC9C LILRB3 ABHD16B TM7SF3 EXOSC2 MED31 KLHL26 FARP1 SERP2 NXT2 CBY1 YME1L1 UNC93B1 TPD52 ATG4B HSD17B7 ACTRT2 THSD7B KATNAL2 BTG3 FKBPL LIN28B PPP1R15B
LMNB1 PRR19 TTC36 ANLN CACNB3 XBP1 AIRIM ARTN SLC25A44 MCM4 C8orf82 CEBPE ZNF140 CCT6B SFXN3 CHRNE TIPIN CLN8 RHEB ZNF256 GRSF1 UGGT2 ABRAXAS2 PKIA CETN2
PIEZO2 ACSL5 SIT1 FBRSL1 ENAH SLC22A13 PPP2R1A N4BP2L2 SPIRE2 ZNF740 FGGY DAP FHOD1 TRAPPC3L BEST3 STAB2 EIF4EBP1 EEIG1 SLC16A9 CCNQ P2RY11 USP25 NMI ACOT11 CELF3
VIRMA PCDHGC3 COXFA4L2 TMEM243 RTL8B ZNF736 RSRP1 ENTPD4 PYCARD NT5DC3 CHI3L1 LRRC2 KPNA3 ATF5 EHF VIL1 GALNT4 RANBP2 PARP3 GRK7 ZNF157 MAP3K7 TRIM25 CAND2 FHIP1B
IFRD2 P3H2 GANAB CACNA2D1 TRAPPC9 CRLF1 SPTY2D1 KIAA1549 CCK ANKIB1 MIOS CXCL5 LIN9 DDB1 SPIB ZNF180 PLSCR3 CNN3 SLC12A2 GAA IDH3G P4HTM GOLGA8A CALML4 CCDC77
ORAI2 TRBV7-7 VTA1 LAMA3 TRBV4-2 RPP25 IKBKB IGHV3-53 TAF7 REN CNNM4 ACO1 DTX1 ZNF423 CSRNP1 CD3D ATN1 PPIB YJU2B PCBP1 TBC1D31 COG1 TM9SF1 TCP10L FANCG
MFSD6 PRKG1 HDGFL3 MST1 MGA PRAME RESF1 ARHGEF33 LYSMD4 MROH5 C10orf95 BARHL1 RPS21 MTMR8 CELF5 SKI PRELID1 DLG1 CIAO2A PIN1 KITLG CCS CXorf58 TMEM41A FANK1
CDH4 CLCNKA ZMIZ2 EPRS1 RECQL4 DPH6 CBFA2T2 ELAPOR1 GABARAPL2 CDC20 DRC1 NLRX1 SNTB1 POLB SAMTOR BTBD9 ZC3H11A SKA3 GLB1L3 RSPH4A SCN4B TSNAX-DISC1 ZNF319 JMJD8 ELMO3
PIP4P1 SDC4 PRDM6 WHAMM PTRH2 FNTB TOR1AIP1 G3BP2 FAM177B CCRL2 CCDC81 SOX30 TBC1D15 NCOA4 TBC1D4 RINL ADCK1 COL11A2 GYG1 FCHSD1 ZFP36L2 SHLD1 RIBC2 DPM2 JSRP1
PSME4 XPC EPDR1 ZNF671 GALNT10 GADD45B C1QTNF1 LAPTM5 RBMS3 KCNMB4 NUDT10 AP1G2 SUV39H2 DAZAP2 TTC28 UCK2 LSM11 SEPTIN1 PHLPP1 TMEM59 CDHR5 ZNF487 GSTM3 SPATA22 RASAL3
H2BC4 NUFIP1 ODF1 CHPF PACSIN3 OGFRL1 UBE2L6 CD27 KIAA1217 ZNF254 CFAP54 ZC3H12C ZNF229 NIPAL2 GPT KCNK6 UBN2 GTF2IRD2B ATAD3A STAM2 GCKR ACOT9 BOLL ZNF17 MYL10
FECH EMP2 SEZ6L CLEC16A GRM4 DDX19A GPR88 MNX1 ARAF DNASE1 ZNF20 ACTG1 NF2 CLCNKB RASSF10 SLC25A32 ERGIC2 LRRC47 FLII MNMIP1 FNDC5 AGFG2 PGBD3 MIR646HG FBXO7
KBTBD11 NDUFB8 FEN1 TCAF2C UGGT1 PFKFB4 UFM1 PECR ARHGEF39 VKORC1 ZBED1 GPRASP1 HELB DNAI7 ABHD11 BLMH AKR1B10 RGS1 SP3 PCNX4 SLC25A33 APBA2 CSNK2B SSH2 NUDT16L1
GATAD2B RFTN1 AZI2 TMEM256-PLSCR3 CCDC191 EPB41L1 UBR7 SPATA13 XAB2 UBE2E3 CYB561 LOXL3 TOX2 SNAI1 IGHV3-21 TMEM156 MIF4GD LYNX1 CENPL METTL4 GALNT14 FAM216A ENO3 SELENOH ADPRH
OPTC ECT2L SLC10A6 JAZF1 B4GALT1 SYCP2L CD59 TOR4A WFDC5 NPAS1 TMTC4 ACBD4 PKD1 RAB9B KLC4 ABCD3 PRR9 TRGV3 SNRPB SPMIP7 GPR137C ARB2A HDHD5 UMPS GRB14
GPNMB DALRD3 PLPPR3 HSF1 ATG3 TBX19 ZNF562 NELFB FBXW11 EIF2B5 CIC GH1 OCM2 ICA1L ACTR2 PRP4K ACTL6A GNAS PLEK2 SCN9A PTGER2 CLDN16 CLEC7A CD6 FAM237A
FGF17 ISYNA1 SERPINA6 TSLIG2 PTPRB SLC27A6 GPRIN1 CWC15 DDIT3 TENT5B MARVELD2 TAPT1 MTMR2 IL2RB KANK2 EFCAB10 PTPDC1 ZNFX1 DBF4 SYP EFNA3 MX2 CTCF TVP23B RASL10A
SPTB METAP1D UBE2F-SCLY AADAT E2F5 COLGALT2 LIN7B ADK NUCLEOLIN UBQLN4 CNTD1 CDH1 ZMIZ1 PLD2 SERPINA9 TRIR MINDY2 PIGL PPP1R16A MPIG6B GATA3 ZNF606 C5orf15 SCNN1B ATP5F1D
SORCS3 PIGX PIK3R3 EBF3 TECR PEMT PHLDB3 SETD2 VRTN SUMO4 DNAJA1 SCML2 CCR2 ARHGAP9 ENOX1 CPVL ZNF329 SCGB3A1 FANCB DUSP18 DNAH2 ERAP2 GTPBP8 VAT1L LINC02693
TMEM70 COL20A1 CCL19 TAF3 MEIS3 HS3ST4 BANP TMEM168 TUBGCP4 SDE2 CACHD1 ITM2A IGF2R MTUS2 OTOP2 CRHR1 NT5M NEUROG3 MEGF9 CLBA1 RNF17 KLHDC10 KDM8 BMX NR1I3
ARL4D DPY19L2 GLG1 RAP1GDS1 UBE2T EBAG9 IFITM3 ITPR2 FERMT3 KNSTRN ZDHHC1 LCAT GIT1 TIMM44 RAB27A MISFA LPXN LPIN1 MRPS2 SUSD3 PIH1D2 RBP4 LAP3 CEP170B RPS25
CYP20A1 AAMP RETREG1 CATSPERD FRS3 SLBP C9orf85 BTK SASS6 KRT72 PSMB6 GFRA1 SMG1 PLRG1 ZCCHC24 HRCT1 CLIC6 POLE4 GFOD2 SLC43A1 USB1 INTS15 CSNK1D BCAS4 SMOC1
RBM12 BTG1 TYW5 MEIG1 ANKRD11 TWF1 DNHD1 TSG101 PARVA BAALC RPLP1 PDS5A AGT CCPG1 AKR1C2 ZSWIM4 BCKDHA ASB13 PAICS HDLBP ZNF771 SCML1 TEX44 OSBPL10 ZNF324
FOXO4 CNDP1 ZBTB7A LRRC37A YARS1 SH3BGRL2 COMMD5 RTCA DDX25 EXOG ZNF239 BRD3OS FGFBP3 C2CD4A HOXB1 MMP12 FOXA3 C19orf47 AGR2 MLF2 LGI1 NDUFB7 KLHL9 SIPA1 SLC25A13
CCDC163 CREB1 ANKDD1A LRRC58 BRAF PRKCD DNASE1L1 ANKRD27 RTKN2 VILL APLF MARCHF2 SH2D3C POLR2J UQCR11 RPL24 KCNMB1 PRMT3 MTRNR2L8 SLFNL1 HBS1L MIX23 SLC6A4 ATG2A CP
RETN ZNF416 FGF8 ADGRL2 SNX19 SEC23B UBE4A CTNND1 PLEK GPR162 FBN1 UHRF2 AKAIN1 ZNF223 BAHCC1 CMAS PAX8 IFI35 MDS2 ADAM28 DNAAF8 HK1 CWF19L1 OBSCN-AS1 C3AR1
PTCH1 CAMK1 RUMY2 ETFBKMT FBXO21 KXD1 TTF1 OPCML CYP26A1 PXN ENTPD5 AGPAT5 GALR1 PIM3 SYT13 NCKAP1L ANKRD13D SPRY4 RSBN1 ANGPTL1 CFAP90 ZNF852 RPP40 ZBBX ZNF219
ATG9A ETV6 MGAT5B RNF38 HEATR5A UGT2B10 POLR2K NXPH1 FST FAM81A EPB42 PLD6 MINDY3 EPHA6 PA2G4 PDLIM3 SGCE KCNIP1 NPHP4 SMIM13 PPP1CC SUPT3H TNS4 MAPK1IP1L SACK1B
DCSTAMP CEACAM1 MOAP1 SETD9 TOPAZ1 ZNRF3 AGGF1 LRP11 DOCK1 FBXO44 DLST ELF4 TBCD MIEF2 GPX2 IQCC MT4 BIK CDC25A P4HA2 CFAP206 ALLC HMG20A GAS2L3 ANKRD40
RGS22 RELCH FRMPD1 CASKIN2 SASH1 CYB5R1 MDH2 MRPL9 PMAIP1 KDM3A FERMT1 CRBN ZNF611 FABP1 DNAJC30 VPS26A TBC1D28 BCL2L1 SLC16A7 ZNF552 H2AC7 RRAGA XKR8 FBXO10 MSANTD1
SERPINA10 DTD2 KCNK1 TBC1D14 IZUMO4 CDK10 TTC13 KLF10 RNF103 C1QTNF3-AMACR PIP4P2 ATG16L1 FUT4 DMC1 DHX29 WDR83OS B3GALT4 PTHLH ZNF486 TIPE1 ALDH3B2 TMTC1 BCHE KARS1 COL24A1
DCTD DTD1 STK11 TTC22 MAZ RRAGD TAP2 EIF2AK4 FASLG KAAG1 VTI1B RPL7A DAXX SDF2 ARHGEF12 ZKSCAN3 AHNAK U2AF2 AP3D1 ADNP2 RPUSD3 C1orf105 PSPH GPR137B KDM4D
TMEM147 PROC CASP5 C4orf36 NUP50 HRC UBE2J1 SP140 PRPF8 SYT17 TENM4 HHIPL1 ZNF726 HSBP1 CLDN14 TMEM80 PLEKHA2 LCN6 HNRNPM SYT5 FGF7 USP35 UTP11 FBXW2 FRRS1
COX8A HECTD3 TKFC PACRG USP22 ZNF260 TP53I13 RHBDF1 GNG5 WNK2 POLR2I IFT27 ZNF777 TMEM212 EDARADD TMED9 FOLH1 TMEM51 GZMK ELOB PCBP4 FLG ATP13A3 MRPL57 RAD51AP1
WASHC3 CDKL5 NLRP1 SMIM30 CLNK FIS1 MPI PGRMC2 MYL6 PCDH12 BOLA3 MRPL24 KDF1 DDX31 IL22 TMEM163 MTX1 APOB DGKA CYP2S1 SETD1A ZNF584 SP8 TMEM223 BAGE
CXCL16 MAP1B NDE1 SLC8A1 SCO1 LSP1 NPM2 WDR82 RNF149 MICOS10 TUBA1B MIDEAS MAGT1 RIPK1 STUM ESM1 ZNF737 FGA POLR1D DIP2B RAB8B PDPR PMP22 ATAD3B CDK5R1
MSTO1 ZNF443 KIFC2 B4GALT7 HP1BP3 GPC2 TOMM20 ENTPD6 CD79B APIP SREK1IP1 CAPN2 CRB1 PCED1B DHX30 COL27A1 PAAT ABCC10 SDC2 ATP8B3 USP12 SLC35G6 LONP2 FXYD4 TNRC18
NDUFB1 IREB2 MUC3A DRD1 NCAPD3 PLXNA1 POLE2 SUB1 HTD2 ST7 LRRC72 MSRB2 LYPD1 TFRC MAN2B1 OVOL2 HENMT1 NBPF12 NDUFB5 LYZ FBXL17 CUL7 LY96 VPS33A HOATZ
OR2V1 LIMS2 TMEM269 ZNF517 NTRK1 TSPAN13 GABPA SOWAHD MRPL17 PDXP CRAMP1 MSMO1 ADGRF1 OR6K2 PHC3 CZIB FN3KRP LRRFIP2 MAN2A1 FCMR KCNN3 CYBC1 SPATA33 EIF3I CARD6
CLINT1 MCOLN3 DDB2 PDE4DIP BAIAP2L2 ASPSCR1 OTUD5 MARK2 HEY2 TRMO MAPRE1 DYRK1B GSDME AKAP3 INPP5E C14orf119 STXBP5L METTL9 FBXW4 ZNF785 CEACAM20 SLC6A11 ZNF518B SLC25A39 TYR
DAO AFG2B KIF1C TST MRPS30 KCNJ11 RNF213 PCDHGB7 PHLDA3 ZMYM5 ZIC1 PIM1 SIRT3 VSTM4 F5 ZNF98 SLC2A2 PTPN11 USP30 SLCO3A1 TAGLN3 NCAM1 OSGEP NOTCH1 DTWD1
SPATA24 UPK3BL1 NREP DGAT1 GPR180 CYP4F3 P2RY2 ATP6V0A4 FXYD6 TAFAZZIN GEMIN5 HAUS1 NXPH3 B3GNT8 NEDD4L EREG TIMP1 LONRF1 SREK1 HSPA13 C17orf107 TBXA2R ATF6 ALKBH7 NKD1
INO80E CHKB SNTG2 TDH BMP8B SKOR1 INSR EPHA7 RSBN1L HLA-DMB HSF4 ICOSLG JADE2 MYO15A LPAR1 SHOC2 RPIA NUDT18 CDC42SE2 SLC35B3 USF2 ZC2HC1A ZBTB43 ZNF304 ENPP7
IQCH RCAN1 LYG2 QSER1 SLFN12L SELENOT ACVRL1 LTF ESD TRIM35 APEX2 IGFL3 SPOCK3 DNPH1 HGD MC5R UBFD1 FGF19 ZNF383 FICD RAP2B ZKSCAN7 VPS51 PELI2 UBE2I
SRRM1 MLXIP RWDD3 ABCG2 FEM1C NDUFB3 ZNF282 C22orf46P MORN3 ANKRD35 ZNF492 PRKX CAP1 TYW3 SLC66A3 DLAT STRAP TRIM8 MT-CO1 PRKAR2A EMP1 CLU ZNF658 CLEC18C NICN1
GNA13 ZNF66 GAK ZNF594 LGMN ST6GALNAC5 PLG CYP4X1 CDNF FBH1 PES1 CPT1A RRP36 GRHL1 STK11IP PLEKHM1 FAM81B AKAP1 PCCB DNAJB1 ESYT1 RELL1 FRAS1 EN2 KDM4A
ATPSCKMT POLR2E SLC26A8 MBTD1 GPR37L1 ILF3 C6orf52 CDKL2 SFPQ DUSP12 KIAA1586 CHPT1 APOBEC3G NUB1 NAB2 STX11 CDK11B NAALADL2 EBF2 RXYLT1 KICS2 ASB2 TNC NDUFAF7 NMUR1
EFNB3 DNER PPP1R3C CIB2 USP3 RBM18 DNAAF4 TIGIT SERPINB2 MIIP LRRC26 APOBR MUC1 CTSW BANK1 GNL3 TMSB15A DCBLD1 HTR5A STRN3 ZNF563 PDE1B PARP4 LENEP XPNPEP3
B3GAT3 IGHV1-24 DTNA DBN1 SYDE1 EVPL EPN3 OAZ3 COBLL1 BMS1 BTNL9 HTR1B NFYA SCRN2 TULP1 SRP9 CFAP68 GC SELENOV ZNF667 RBM4B KLHDC8A MYO3A PIK3CD IFT52
SLC1A3 ZFAND2A M1AP HS3ST3B1 CACNG3 CHST13 ZNF57 ZNF674 ETAA1 SLC24A4 CHST11 PHF2 PIGC SRGAP2B SERPINA1 STX17 SMAD5 B4GALNT1 STPG1 CCDC138 PLS3 MIPOL1 UTS2B PLCB4 FAM229A
MYBPC2 RAD23A ZPR1 ROBO1 DAB2IP DLGAP3 SYN1 SYNPO NBEAL2 KBTBD2 RAC2 RBBP6 USP46 POLR2B FER SLC67A1 TMEM35A RDX C8G MESD HOXB6 KASH5 SNTG1 ADAMTS13 FAM221B
POU2F2 RNF187 ANO8 NEXN MYO5C CDH20 EIF3G MVD MRPL48 ACTN2 E2F1 PINLYP AP1M2 GATM LGALS3 STN1 USP32 SCYGR1 CCNG2 LPAR2 TTLL12 USP9X BRWD1 MYOZ3 PANO1
IRX5 WARS2 ANXA2 TMEM271 ATP2A2 FXR1 CYLD NIN NUDT9 RNFT1 NOC4L PDAP1 NIPBL KTN1 PRR36 TNFRSF14 CRK RAD51 GAL3ST3 AKAP12 RBFOX2 PTP4A2 TIAL1 RGS14 DNAH10
DCAF15 EIF4B PTPRG LRRC27 SUZ12 FAM20B ZNF317 RAD54B UGCG ILF2 TEDC2 KRT79 ITPRIP ZBTB39 ATP11A AKAP13 TMEM177 SDHAF3 POU5F2 TYK2 MMACHC TP53I3 AHSG FBXO39 TMEM253
HMGXB4 RPL15 ZNF599 ATP5F1B GNPAT AIFM3 TNFAIP1 KCTD14 MXD4 PPP2R1B COX15 BHLHE41 PPME1 LAIR2 NES ADAM9 PCSK6 CEP104 CCAR2 ATP6V1E2 VASN LDB2 QNG1 RAB23 CAP2
NEURL4 RPH3A SNX27 DPY19L4 CLASP1 RALA AP1AR EGR3 SUN5 SCN2A GP6 OPN5 INTS2 ARHGEF15 TFB1M CA6 CERS4 AP3S2 ARHGEF1 B3GALNT2 CORO1A PNLDC1 ZNF395 SLC26A3 MRC1
INSL6 LRCH1 UBN1 FIZ1 IQANK1 MFGE8 HIPK1 HUS1 POFUT3 RPS15A SHARPIN ATP5MGL AHRR GALNT16 SYNDIG1L AQP7 COL19A1 TRAF3IP2 CCDC28A-AS1 MFHAS1 CD151 NELFCD SENP8 NPAS4 RRP9
GDAP2 STAC MKI67 FGFR1OP2 PCDHB5 TUT1 ABI3 PYGM JPH3 ZNF586 USH1G GPIHBP1 SMYD2 SLC6A1 CKAP4 NDUFV2 DNAI1 BCL7B EIF2S3 DNAH10OS HRAS ABHD16A ATP6V1G2-DDX39B ROBO3 BRI3
SLC25A11 ZNF660 AVEN CDK20 INTS7 ACKR2 NOPCHAP1 ZSCAN9 EIF4EBP3 TAS2R5 EMC9 MSANTD3 C2 PDZD8 TCERG1L SP4 SRP72 RPA3 CHMP4A DENND1B MRPL49 PROCR SLC26A9 CGN HNRNPA3
MAN1A2 SOAT1 PRRC1 TYRO3 SEC23IP IER3 ZNF41 CCDC177 CA14 NUDT4 MMADHC CFAP126 ARF3 LAMP1 DDOST FANCM MAP3K11 TMEM144 SNX24 GET4 SLC8B1 CRB3 SH2B2 ZNF292 SLC38A4
ADAP2 PPP3R1 SEC16B CAGE1 SLC1A6 ATP1A3 EIF1 FAM120AOS IRS1 NAV3 HSPA5 BAX TRAF3 CFAP20 IGF2BP2 ABLIM3 MDM2 ILDR1 ZNF821 CD84 GFI1 KIF26A ZSCAN5A ANKAR PXDC1
GMPR2 DGUOK DIPK2B ANKS1B IGDCC4 TDP2 SYNGR3 SGTA VMA12 RWDD2B RFPL3 LCN8 TNFSF4 KDM7A TMEM88 OXA1L TMEM101 RBM5 VEGFC DPT ALDH1A2 CCNK SERP1 EXT2 CNOT10
GARS1 SEPTIN9 EML2 H2BC12 FMR1 CDKL4 SCHIP1 SYNGR4 TRIP6 LAGE3 TNFRSF9 MYCL KLLN SMARCD2 GPR174 PPP1CB ECEL1 SNX8 RPL7L1 ZNF227 IL33R CKMT2 PRKCE POU4F3 ACTR3C
ZNF746 RGR TMEM132C EXOC6B PIK3R2 IL5RA SHFL SCAND1 SLIT1 ADGRA2 CUL2 CALCR CDK4 EVI2A FIGN TPM1 TMEM11 PRR34 MAP1LC3A MDGA2 ENPP2 MUC4 ALPK1 TOMM40 BIRC2
STAB1 FZD8 UBXN11 UBXN4 PHLDA2 CTIF SUGCT SNRPF ZNF560 PKNOX2 TIMM10B SLC17A8 ING4 RFX5 AGR3 CYTH3 TEAD2 ZCRB1 SEC14L2 REX1BD TRMT6 CBL TGS1 FASTKD1 RFX2
RSPH9 SV2B PITPNB CLDN9 KCTD15 LSM4 RIPPLY2 RCAN3 PFDN1 ADAT1 SELPLG C9orf40 ANKRD52 SCLT1 ACAD10 ERLIN2 RASA2 ATL3 CA9 B3GNT9 GRM5 HMBS JAM3 KIAA0513 ARID3B
ALG2 PTPN1 C12orf43 SCN8A PHLDB2 UBE2D2 MYCN IL7 ATP2B4 TRBV5-3 CCZ1 NDUFS3 TP53BP2 NUP205 ADCYAP1 TRMT11 CHRAC1 SUMF1 HOXB3 EEF1A1 PCIF1 CDC42BPB SYTL1 EIF1AD SCN3B
LAMA1 RAF1 LIN54 POLE AMDHD1 CBR4 TMEM106C ALG9 CCDC152 HARBI1 UTP20 COG2 SETDB1 YWHAQ FHIP2A H2BC17 TSPAN7 EZR KRTDAP SLC44A1 ST13 UCP2 ARPP19 SUMF2 F2
SYVN1 RBM42 AP1M1 MOB1B MRPL58 PDLIM2 HSD11B1 BLVRB PRKD1 SPATA21 ZDHHC6 ZNF814 MAPRE3 IST1 DDX23 UQCC3 MAPKAPK3 CDC42 FDX2 C19orf33 HNRNPA2B1 POMZP3 LDAH PIP4K2A SLC2A14
AGPAT4 NDST3 RPL39 DLL4 PHF1 PHEX PLAAT4 CH25H VSIG10L KAZN ZNF503 S1PR2 ERC2 AFAP1L2 CRTC1 CREM MYO9A PTDSS2 MRPS18C UCK1 DET1 MFSD11 FBXO46 WDR5B CDYL2
PTK6 DNASE1L2 ZNF331 SLC5A3 NAGK ATP23 MRPL4 SHPK BEST2 ZNF281 CCDC120 NPIPB2 IP6K1 FBLN5 COLEC12 CACNA1C TMEM222 SLC28A2 DENND2A PRRT4 TTLL1 NEK6 ASB16 MAP3K13 CDC14A
CLDN4 C17orf100 MOG DCAF11 GPN2 IFFO2 NUDCD2 KIAA0408 HYOU1 PACC1 LUZP2 GCC1 TMEM108 SLC39A2 PRAC1 CFAP77 CACNA1F GTPBP10 SLC26A1 DIAPH3 RBIS ATP6V1F WRAP53 IGHV3-23 PIGU
APOA1 TMEM150C PERP EPN2 CENPB ZNF526 SLC6A19 POM121C NAXE ARHGAP25 ZNF217 JAG1 PRSS16 EFHC1 PLEKHA6 MYB ZFAND4 ZNF200 CAMSAP3 TOMM22 USP6NL GPRC5A NPM1 GJB6 RTN2
CYTIP CHMP5 FXYD2 MTCL2 ME3 GOLGA1 RNFT2 NOSIP NTPCR ZNF664 ZNF564 NKX2-3 PLXNA3 ITIH4 CCHCR1 VPREB1 NANOS2 ZNF385B EPHA5 CHKA TSPO CASK NRG4 REG1B PGGHG
MRGPRX2 KDM1A HOXD8 GREB1 TANGO2 RASL12 DYNC1I2 SLIT2 BRD7 ARMCX4 HCN1 MDC1 CCNDBP1 SPN TLDC2 AP1S3 PTH1R RRAS2 HDGFL2 SH2D5 RNF135 RHOBTB3 P2RX2 COL9A3 HMGN5
GLRX ZNF7 SAP25 DHH DYSF MAD2L1BP KGD4 SLC25A45 ITSN1 ARL6 BID TINAGL1 TMEM65 MRPS22 IKBKG PRSS35 STRA6 TSGA10 EZH2 SERTAD3 LHB GUCY2C TNXB ADAMTS3 KAT6B
PCDHAC1 ZC3H7A AHCY STAG2 CFP NFATC3 ALDH1L2 LETM1 LSM8 MARCHF4 CHN1 EPOR DKK3 DKK4 ZNF106 DCAF1 TSC22D4 C18orf54 ZNF592 DAGLA RAP1B KBTBD3 LURAP1 MRPL40 CCR6
COQ3 ZNF274 PANK2 ERI1 SGPP1 LCN2 IGDCC3 MED25 OXNAD1 ZPBP LRRC41 RPN2 PCBD2 ORMDL1 SP7 TRRAP NT5C KCNJ10 SRSF9 ATP5IF1 ASPG BRCA2 COX10 CDK19 RPL11
UTP4 RPS10 PPFIA2 EFR3A SLC22A31 GPR146 LRRC14 HADHA ARHGEF28 GCA MSL3 SLC7A8 SGPL1 ARHGAP10 SAYSD1 MORN5 AKT2 MYOM3 GALNT11 UCKL1 LPIN2 KLC3 CDC23 CUEDC1 SASH3
MBP LGR5 SLC27A3 ACOX1 CXorf38 PIERCE2 PTGES BIN1 FNDC4 ALDH16A1 HMGN2 SEMA4A ERICH4 ATP6V0A1 SCAMP4 TMA16 PRKAR1B GRID2 AK1 RFC4 DNAJC21 CPLANE2 BMP4 LRTOMT MFAP2
DENND5B USP40 TLCD3B PDK2 GMIP DXO DUSP14 REG4 IL18R1 HDAC7 LARGE1 MED18 HIKESHI PPP1R1C PTGER4 SLC26A2 GDPD2 TSLIG3B ZNF197 NUP155 DOCK11 GNS GCH1 ZNF626 FNDC10
PEAK3 SPCS1 RHCG GTF3A RGP1 ARHGAP44 ZMAT5 RASGEF1B BSDC1 MPG SLC41A2 SLC45A4 LRP2 SLC25A6 CD44 IRAK4 ZDHHC20 PDLIM7 GARIN2 IL2 ATP6AP1 RPL10 NDUFS1 POU4F2 NRBP1
EBNA1BP2 DAP3 SDCBP PDE7A CTH SLC25A36 TRMT44 SPRED3 OGFOD1 RGS7 ANGPTL5 ALS2CL FAM110C MUL1 KLHDC8B MB21D2 ALDH1A1 FSD1 CRACR2A DCLK2 DYNLT5 AKR7A2 SNRPA1 SQLE C2orf81
RNF31 DPEP2 EIF4ENIF1 C4orf51 FUT6 AQP2 RNPEPL1 FKSG59 PTK2B TMEM247 GPR108 IL4R ZDHHC9 RSPO4 TRIM54 DAPK2 JPT1 NGEF ARVCF SMUG1 DNAJB9 TMC6 NDUFA2 CHCHD3 OSGEPL1
RCC1L SLC4A2 TRAF4 TUT4 SLC12A5 ALOX5 RABL2B MEGF11 DPH5 KCNK12 RPS24 ZNF641 BIRC5 PPA2 ZFY GTPBP6 KAT14 ADGRG6 NSUN4 HADH ZPLD1 INPP5B NSMAF SLC6A9 CCDC186
ACSL4 ZMYND15 RER1 MSLN EIF4E1B TECTB POMP UNC80 NCR2 SPIN3 CELSR1 RHOU A1BG UBE2W CHRNB3 XRCC3 KCNJ4 CXCL14 IL17RB ACTR3B TRMT10B ZGPAT PPP1R42 C6orf118 LFNG
HHIPL2 IRF5 NEGR1 ECPAS CD63 PCLO H2BC13 KAZALD1 RSAD1 MIEF1 TMEM151A CNGA4 NKX3-2 ADGRE3 RFT1 REDIC1 CCDC22 MS4A6E SRPK1 KLHL25 RPUSD4 DHX57 UBASH3B TMEM154 DPP7
PCSK9 MRTFB PHLDA1 CLDN11 BTBD2 SDCCAG8 SUPT16H FRZB TBK1 ZNF808 CXXC1 CYS1 CCND2 POLR2J2 TNFRSF10C RTN4IP1 SEC31B ZNF484 PEX14 ACBD3 CHRM3 PRKCA VASH1 BAG5 ZNF823
AXDND1 GPHRA TRPC1 IL12B TOP1MT TBX6 DUSP9 H2BC11 TIMELESS DDHD2 ZCCHC10 ALOX12B ADGRB2 SAT1 FAM76A HSPB1 ABHD3 YWHAB PRAG1 BTN2A2 BAG2 COX5B PPIL1 PRR16 PDCD10
TMEM158 TRPT1 AMOTL1 TBL1X TUBAL3 CD1A RIT1 ALDH2 S1PR5 TCF12 GDF3 CCDC9B ZNF704 PIP5KL1 LACC1 CFLAR PCYOX1 XAF1 RBM11 MLEC MAML2 DHRS7B NANOS3 HOXA10 NR1D2
PDZK1 PIGBOS1 RLF RGS3 CCDC170 TMEM68 BCL9 GRK5 PURA ARL4A PTCD3 GIMAP6 RXRB BLOC1S1 VNN3P GPS2 SMC3 TRARG1 INAFM2 IPMK KRT4 ARSL PLK3 ZDHHC18 GABBR2
SPG21 RNF125 PCNX2 PIK3R4 LHFPL2 KIF1B FGFR3 SRSF6 GGPS1 GLS RORA CENPA FRMD4A MED10 ZNF516 DYNC2LI1 IFNLR1 ZNF776 NKRF GPX1 SERPINE1 WDR93 FHAD1 OSER1 RYBP
FLCN FHL5 MED4 PKHD1 PPP1R26 DHX40 LRP2BP OLFML3 ZNF548 CENPF MICOS10-NBL1 ARID5A ANKRD29 MSX2 IFT140 NEU1 KCNB1 COL8A1 GGT5 PRRT3 LRTM2 CLSPN PEX13 KHDC4 CLDN6
ZNF554 CCNJL OR11A1 IQCF3 ZBED5 ITPK1 GPATCH3 TRAPPC1 MATR3 DAGLB ICAM3 VPS37D GRIPAP1 NAP1L5 BCAS1 ATP7A PLEKHO1 SPATA8 ABHD8 CEP68 DYRK1A MED7 PODXL2 ORAI1 GOLPH3
